# Tonsil-L2-Surface Epithelium

Organism: Homo sapiens
Source: Enrichr library Azimuth 2023
Set type: marker genes of a cell type
Resource: https://azimuth.hubmapconsortium.org/

Genes (9):
EPHA2 KAZN ARHGEF10L PLA2G2F PADI3 ERRFI1 ARHGEF16 PADI1 CAMK2N1
